GO0032480 negative regulation of type i interferon production
Homo sapiens, miEAA, miRWalk GO mature

microRNAs (62):
- hsa-miR-186-5p
- hsa-miR-769-3p
- hsa-miR-339-5p
- hsa-miR-331-3p
- hsa-miR-15b-5p
- hsa-miR-18a-3p
- hsa-let-7e-5p
- hsa-miR-99a-5p
- hsa-miR-320a-3p
- hsa-miR-200c-3p
- hsa-miR-324-3p
- hsa-miR-124-3p
- hsa-miR-181b-5p
- hsa-miR-222-3p
- hsa-miR-26a-5p
- hsa-miR-30c-5p
- hsa-miR-18a-5p
- hsa-miR-106b-5p
- hsa-miR-185-5p
- hsa-miR-93-5p
- hsa-miR-1260b
- hsa-let-7b-5p
- hsa-miR-92a-1-5p
- hsa-miR-26b-5p
- hsa-miR-296-5p
- hsa-miR-146a-5p
- hsa-miR-423-5p
- hsa-miR-101-3p
- hsa-miR-320b
- hsa-miR-877-5p
- hsa-miR-197-3p
- hsa-miR-296-3p
- hsa-miR-151a-3p
- hsa-miR-615-3p
- hsa-miR-23b-3p
- hsa-miR-484
- hsa-miR-424-5p
- hsa-miR-760
- hsa-miR-98-5p
- hsa-miR-221-3p
- hsa-miR-378a-3p
- hsa-miR-877-3p
- hsa-miR-148b-5p
- hsa-miR-100-5p
- hsa-miR-30b-5p
- hsa-miR-505-3p
- hsa-miR-21-5p
- hsa-miR-1287-5p
- hsa-miR-155-5p
- hsa-miR-29b-3p
- hsa-miR-17-5p
- hsa-miR-24-3p
- hsa-miR-1-3p
- hsa-miR-182-5p
- hsa-let-7c-5p
- hsa-miR-29a-3p
- hsa-miR-130b-3p
- hsa-miR-125a-5p
- hsa-miR-328-3p
- hsa-miR-92a-3p
- hsa-miR-324-5p
- hsa-miR-125b-5p
